Transcription factor: NFYC (nuclear transcription factor Y subunit gamma)
Species: Homo sapiens
Database: ChEA3 tissue library, circulatory
Content: genes co-expressed with the factor in samples of this tissue

Co-expressed genes (300):
EIF5A, TFAP2C, TUBA5P, CHTOP, TRIML2, KLC3, PAX6, DPF1, TIMM50, MIR1915HG, NDUFS7, MAP3K9, GTF3C5, PIM2, TUSC1, CCDC163, NFKBIB, CIAO3, SHH, LTB4R, TRIM45, TTC19, TAPBP, PLPP2, TIMM44,
TAF4, ABHD11, IGHMBP2, FXN, DLK2, PSMG3, LSM14B, BAP1, FBXO44, SLC48A1, SMPDL3B, CTD-2369P2.12, DEDD, PPP2R2C, JUND, CCDC24, HAUS5, HDHD3, ZSCAN5A, POU5F1, CHRAC1, HNRNPL, MAP3K14, EBP, SLC29A4,
SPACA9, YTHDF1, CFAP157, TONSL, HOMER2, SPATA33, SOCS2, LPIN3, SKA1, COX10, TSLIG3C, AARSD1, FZD5, TFR2, GSTZ1, DMWD, ZNF114, ZDHHC8BP, AUNIP, COPS7B, ANKRD16, DUSP7, SPATA2, EXO5, SOX12,
TMEM201, METTL16, DHRS11, TOMM22, UPK3BL1, VRK3, E2F2, NOG, GNAZ, ARX, NKX3-1, HNF1B, NUTF2, PRRT2, ZNHIT1, PITX1, TXNL4B, CNOT9, SYT12, POLD3, ARHGAP44, TNFRSF13C, KCNJ14, GALNT9, ARPC4,
AFMID, ZMYND10, UBXN6, CLCN2, ASB8, MAZ, WNT3, RAD54L, SCAND3, FANCD2, XTBD1, ERBB3, ARHGEF26, FAM124A, MARCHF6, C1orf174, SLC35F1, PATJ, ARID3A, KLHDC7A, DCAKD, RNF215, PRR19, CTD-2369P2.10, KCNJ16,
MCOLN3, ELP6, PDZD7, HNRNPA0, HMGN2P17, ABC13-47656900H15.1, ARF6, TXN2, PHACTR3, TBXA2R, FAM110D, STPG1, NEK8, SPX, OR7E162P, EEF1A1P31, MED12L, APOOL, GRM3, PAX9, SLC25A48, ANKRD36BP1, C5orf22, AC006509.7, SLITRK2,
PER2, COX7B, COG8, USP27X, RP11-113I24.1, RP11-480I12.9, RPS3AP46, RP11-286N22.8, VSIG10, ZNF99, Z97634.3, IQCN, SNX15, PRKAB1, HOXA3, RP5-928E24.4, CTC-479C5.12, MYO3B, RP11-354K4.1, RND1, AMER3, BICDL2, RP11-629F19.1, HNF4A, HTATSF1P1,
PPM1N, TTC39C, TBX6, RPS13P2, ZNF688, SLC60A2P1, GCM1, OR9Q1, SIX3, AP1M1, FAF1, PRKCZ, RAD52, AC013474.4, CFP, LYPD4, ZNF414, PCBP2, SETD6, IFNL3P1, FAR2P1, AC002429.5, LRRC4C, F8A1, IBA57,
GRIN2A, CAMK2B, ANKRD13D, POTEI, UBTFL9, GJD2, NCR1, WDR36, RP13-93L13.2, DNAJA2, KAT7, AC013470.8, LIN52, FOXD2, FBXO46, CACNA1E, PCDHB1, CRB1, RP1-190J20.2, EFCAB11, RIC8B, TCF24, THRB, G6PC2, CRIPT,
MIX23, RP11-492D6.3, PTPMT1, RP11-154D6.2, CIROZ, TBR1, STK31, ZNF492, SKIDA1, TTLL2, METTL2A, WDR55, SPATA17, RP1-296G17.3, UBTFL11, DCD, RND2, VDAC1P8, RUMY1, DCAF4L1, PCDHA5, ACTB, ZNF462, ASIC2, GGT6,
AC073055.2, ITPRIPL1, RPL23AP87, RP11-401N16.2, KIF3B, RCC2, KB-1980E6.2, AC091493.1, GTPBP3, AC004386.4, ZNF385C, NR6A1, PAQR7, DDX25, TRAM1L1, PDGFA, ECT2L, ADH6, SLC17A8, PHF7, PSPN, NUP214, CELF5, SLC25A45, PPIE,
CICP27, ANKS1B, GBP1P1, BTN3A2, U2AF1L4, MEFV, ADNP2, UNGP1, PPIL6, DPP6, LDLRAD1, ELAVL3, SENP7, UBE2D4, CTD-2583A14.11, TMEM200C, RP11-365F18.3, OR51E2, LRTM1, RP11-613H2.2, TTC22, KCNG4, C19orf67, KLHL35, SLC4A1
